Organism: Homo sapiens
Source: Rat Genome Database disease ontology annotations
Evidence codes: IAGP association of genotype and phenotype

Genes annotated directly (1):
- CCDC62 (coiled-coil domain containing 62): IAGP from ClinVar; IAGP from OMIM; IAGP from ClinVar PMID:25741868

Disease: spermatogenic failure 67
A spermatogenic failure characterized by globozoospermia that has material basis in homozygous mutation in the CCDC62 gene on chromosome 12q24.31.
Identifier: DOID:0070566
Synonyms: SPGF67
Parent terms: is a autosomal recessive disease; is a male infertility due to globozoospermia
